Gene set: TG(20:4(5Z,8Z,11Z,14Z)/16:1(9Z)/20:4(8Z,11Z,14Z,17Z))
Species: Homo sapiens
Database: Harmonizome dataset HMDB Metabolites of Enzymes
Link: http://www.hmdb.ca/metabolites/HMDB54106
Set type: metabolite
Association: protein-metabolite associations by manual literature curation
Measurement: association by literature curation

Genes (34):
APOA1, APOA4, APOA5, APOB, APOC3, APOE, CD36, CEL, CES1, CETP, CPT1A, CPT1B, CPT2, DGAT1, DGAT2, LIPA, LIPC, LIPE, LIPF, LIPG, LPL, MGLL, MOGAT1, MOGAT2, MOGAT3,
MTTP, P4HB, PLB1, PNLIP, PNLIPRP1, PNLIPRP2, PNPLA3, PNPLA4, SLC27A1
